brexanolone catabolic process
Canis lupus familiaris, Gene Ontology annotations

The chemical reactions and pathways resulting in the breakdown of brexanolone.

Identifier: GO:0062175
Synonyms: allopregnanolone breakdown; allopregnanolone catabolic process; allopregnanolone catabolism; allopregnanolone degradation; allotetrahydroprogesterone breakdown; allotetrahydroprogesterone catabolic process
Parent terms: is a steroid catabolic process; is a ketone catabolic process; is a brexanolone metabolic process
Aspect: biological process
Evidence codes: IEA electronic annotation

Genes annotated directly (1):
- HSD17B6 (hydroxysteroid 17-beta dehydrogenase 6): involved in, IEA
